Organism: Homo sapiens
Source: miEAA, miRPathDB GO Biological process mature

microRNAs (2):
- hsa-miR-153-3p
- hsa-miR-9-5p

microRNA set: regulation of dopamine uptake involved in synaptic transmission
